Transcription factor: LHX4 (LIM homeobox 4)
Species: Homo sapiens
Database: TFLink, small- and large-scale evidence

Targets (7):
- ANXA2 (annexin A2)
- POU1F1 (POU class 1 homeobox 1)
- ARIH1 (ariadne RBR E3 ubiquitin protein ligase 1)
- SEMA4D (semaphorin 4D)
- TSC22D4 (TSC22 domain family member 4)
- RAB7B (RAB7B, member RAS oncogene family)
- GALNT6 (polypeptide N-acetylgalactosaminyltransferase 6)
